Organism: Homo sapiens
Source: ChEA3 tissue library, skin
Content: genes co-expressed with the factor in samples of this tissue

Co-expressed genes (299):
CLIP4, SFT2D2, KHDC4, CREBZF, AP000769.1, GRM8, AC104057.1, RBM39, ANKRD18A, RP11-667F9.1, RP11-345K9.3, MEOX2, BAGE2, POTEI, RP11-454P7.3, AC104073.1, IRS2, EPHA3, AC000362.1, CENPIP1, CCDC144NL, INTS4P2, SPATA31C2, NFYAP1, CCDC144BP,
GRAMD4P2, OR8B6P, TPTE, ZSWIM6, POTEG, MORC4, INTS4P1, PDE3A, MED15P7, TUFMP1, INTS4, DNM3, RP13-492C18.2, NF1P8, ST8SIA4, OR8B9P, LUC7L3, RP11-536C10.10, OR51J1, CCDC14, OR8B2, OR51I2, POTEE, OR51B6, OR8D2,
AKAP8P1, NF1P6, OR52D1, OR51Q1, ZFC3H1, RYR2, OR51M1, MYSM1, OGT, OR8D1, OR8B8, OR8B3, KMT2C, RGPD2, FNBP4, AC104389.31, BX004987.1, TMTC2, ZNF780B, FAR2P1, TRPM3, OR8B10P, RP11-335E8.1, OR51B8P, ANKRD30A,
CTD-2269E23.3, FAM241A, OR8X1P, ZRANB2, RP11-536C10.26, SPICE1, MED15P1, ARGLU1, SLITRK5, BIRC6, GS1-600G8.4, TBX10, OR8G3, OR8B4, SUCLA2P2, OR51I1, BOD1L1, RP11-42L13.3, RP11-299H22.3, RP11-91P24.3, AC009310.1, OR8C1P, ATXN3L, RP11-275A14.1, TAF1,
SREK1, MYH1, EIF3FP1, MYH4, RBM12B, AC073091.2, AC000374.1, OR8A2P, OR8G2P, GOLGA2P11, ITPRID2, LA16C-3G11.7, YTHDC2, MDM4, FAR2P4, PHF2P2, RP11-124L9.2, NAIP, DUXAP9, BTAF1, ARID1B, PCDHA3, OR51A10P, RP11-419C19.3, SRSF1P1,
PLEKHA1, STX16, ZDHHC21, ZDHHC17, AACSP1, PES1P1, ANK3, NBPF5P, FTO, ATAD2B, NPIPB9, OR10D3, OR51B3P, RP11-601H16.1, RCOR3, KYNU, MYH13, PCDHA8, CDK13, SCART1, POTEH, SUCLG2P4, RPL32P14, HEATR5B, AGMO,
KIF21A, TMPRSS5, GTF2IP13, PCDHA13, ZNF431, NF1, HP1BP3, MON2, PNISR, USP32P2, OR8G1, VPS13C, PCF11, CTD-2269E23.2, RP11-746P2.3, OR8B1P, RP11-262H14.5, XRN1, ZNF736, DCAF16, NOPCHAP1, OR51B2, DPPA3P3, RP11-498E11.2, OR3D1P,
AC136616.1, CNTNAP3B, USP34, FAM135A, MAP4K5, PCDHA10, WDPCP, ZFPM2, TANC1, RP11-328P23.2, OR8Q1P, BX072566.1, KRT8P4, RGPD5, SCAF11, CLPSL1, RP11-467M13.3, RP11-848G14.5, MOCOS, PCDHA2, MTHFD2L, PMPCAP1, ACP6, RNPC3, RP11-702C7.1,
FSIP2, RP11-419C19.1, BRWD3, UGGT2, FAR2P2, ZC3H11A, KMT2E, ZNF224, PCDHA4, ALG13, NHLRC2, DDX17, ANGEL2, USP32P1, ANKRD20A3P, TSHZ2, SLC6A10P, RP11-401G5.1, SALL4P1, TMEM161B, VN1R53P, RP11-504P24.3, HERC2P4, TRMT13, TBC1D4,
RPL32P3, PPIP5K2, PPFIBP1, PCDHA7, AHSA2P, AFTPH, MBTD1, RP11-746P2.6, MS4A13, CTDSPL2, GOLGA8A, PFN1P2, ODF2L, RP11-1023L17.2, LRIG2, PCMTD1, SLC25A24P1, CNTNAP3, TAB3, SMG1P5, UBE3A, POTEB, RP11-419L9.1, CCNT1, RPAP2,
HYCC2, SMG1, OR51K1P, PCDHA9, INTS6, UBN2, NKTR, TAS2R3, OR8B7P, TET3, ZNF75BP, RP11-1023L17.1, TRIM52, TRPM7, ORC4, CLINT1, LCORL, HIPK1, ARAP2, SOX5, AP000705.6, NAB1, SLC5A3, CPEB2, NAPEPLD,
SHROOM4, SIAH1, RPP40P1, ARFGEF1, SHISA9, SRGAP2C, MARCHF1, OR13G1, FBXW7, AC026348.1, BRWD1, GAPVD1, ALK, TMEM168, AC002075.3, ZNF608, SLMAP, QKI, RNF149, BCL11B, DYNC2H1, ADAM22, RP11-15J10.8, PRKAA1

Transcription factor: ZNF800 (zinc finger protein 800)
